Organism: Schizosaccharomyces pombe
Source: PomBase single-locus phenotype annotations

Genes whose perturbation gives this phenotype (4):
- atf1 (Atf-CREB family transcription factor Atf1): atf1delta (deletion, transcript expression level) PMID:10455235
- csx1 (RNA-binding protein Csx1): csx1delta (deletion, cell growth assay) PMID:14633985
- pap1 (DNA-binding transcription factor, oxidative stress-responsive Pap1/Caf3): pap1delta (deletion, transcript expression level) PMID:12063243
- sty1 (mitogen-activated protein kinase Sty1): sty1delta (deletion, cell growth assay) PMID:9136929; sty1delta (deletion, Western blot assay) PMID:14633985; sty1delta (deletion, transcript expression level) PMID:10749922; 1 more

Phenotype: RNA absent from cell during cellular response to hydrogen peroxide
A cell phenotype observed in the vegetative growth phase of the life cycle in which the amount of RNA measured in a cell is too low to detect during a cellular response to hydrogen peroxide. Total RNA or a specific RNA may be affected.
Identifier: FYPO:0004052
Synonyms: RNA absent from cell during cellular response to H2O2; RNA absent from cell during cellular response to hydrogen peroxide during vegetative growth; transcripts absent from cell during cellular response to hydrogen peroxide; undetectable RNA level during cellular response to hydrogen peroxide
Parent terms: is a decreased RNA level during cellular response to hydrogen peroxide; is a RNA absent from cell during vegetative growth
